Raynaud Disease
Homo sapiens, Harmonizome dataset CTD Gene-Disease Associations

OMIM mapping confirmed by DO. [SN]. (Human Disease Ontology, DOID_10300)

Link: http://ctdbase.org/detail.go?type=disease&acc=MESH:D011928
Set type: disease
Association: gene-disease associations by manual literature curation
Measurement: association by literature curation

Genes (168):
IFNA2 GSTM1 GSTT1 CASP3 TNF MAPK1 FOS MAPK3 IL6 NPPA IL1B CAT VCAM1 BCL2L1 EGR1 IL10 CCN2 NOS2 NFKBIA CCL2 VEGFA PRL REN HMOX1 IFNG
MMP9 BAX MMP2 CXCL8 NPPB GDNF COL1A1 JUN BCL2 PTGS2 GSTP1 CD44 IL1A TRAF2 CDKN1A EGFR TGFB1 CDKN2A RELA THBS1 NFKB1 ADRB1 KPNA2 ABCC2 PARP1
SOD1 COL3A1 TP53 ABCB1 FAS F3 CCNA2 EDN1 CASP9 CDK2 ATF3 AGT TNFRSF10B BDNF CDK5 PPARG CREB1 CDK1 SLC22A1 CTNNB1 BIRC3 CALD1 TIMP1 NGF AVP
MMP1 CDKN1B NR3C1 GJA1 MYC CCNB1 FGF2 FASLG XIAP PCNA GADD45B BIRC2 TH CFLAR CCND3 PRC1 CCNE1 MAD2L1 EDNRB NPY BID CYP3A4 VWF XRCC1 DDIT3
PPARA MGMT TIMP2 ABCC1 CCL5 BSCL2 MAPK8 NEFL SPP1 PDE4B ADRB2 SOD2 TNFRSF1B NRP1 RGS1 GADD45A HSPA8 SPON1 ITGB2 TAGLN G6PD CYP2C8 AKT1 ICAM1 DHFR
RYR2 KIF15 MCL1 CEBPB SERPINE1 HIF1A ATP2A2 MDM2 TNFAIP3 ERCC2 CASP6 TNFSF10 IL2 PTK2 ANXA2 CASP8 HOMER1 CCNG1 SLC7A11 MPO IGF1 RRM2 APLNR DRD2 HSPA1B
SOCS3 FN1 NOS3 CNR1 SGK1 SLC29A1 IKBKB TYMP FGF7 RGS4 CYP2C9 BTG2 TUBB3 CCND1 BORA CIDEB GSK3B HSP90AA1
